Transcription factor: SPI1 (Spi-1 proto-oncogene) (part 1 of 5)
Species: Homo sapiens
Database: TFLink, small- and large-scale evidence

Targets (16652):
MSN, NOL4L, SHANK2, CT47A1, HNRNPCL1, PIWIL4, SLC16A1, SLC6A13, INPP5E, APOL1, HSP90AA1, EWSR1, PPARGC1A, LCN8, ATAT1, RTTN, ZNF177, COQ4, APOM, RAD9B, DNAJC3, CYB5D2, ALKBH6, ZNF415, TMTC1,
TYMP, ZNF385D, CIB2, FGD5, FCER1G, KLK10, ATP6V1C2, PLA2G4C, PODNL1, LRRCC1, TRAV40, SLC22A31, MFAP3, FZD4, CSTF3, MBNL2, UBOX5, HGH1, SPATA45, SP5, RBPJL, TMEM176B, IKZF5, RPL21, ANXA11,
CINP, GSTK1, MYO9B, RECQL4, NFE2L2, VSTM5, POLB, UBE2K, AKAP13, CNDP1, GLIPR1, TROAP, IGKV2D-30, FADS1, MFSD8, IL17B, SLC12A5, PDZD2, TRAPPC9, FLYWCH2, C19orf38, DR1, LRFN5, SEPTIN8, HNRNPL,
PLBD1, FAM174C, LENG8, RBM11, PAIP1, CDK5R2, C2CD4B, ITGA9, CD200R1L, ZNF536, LYPD8, LRRC2, CLTB, KIAA1143, IGKJ1, GGH, ZNF625-ZNF20, KDELR3, LRRC34, MRPL28, SEC14L2, TMTC3, AP2S1, AKAP12, MESD,
CCT6A, CD36, STRAP, FLT1, BCL10, HCAR2, MATR3, TYK2, C5AR1, TMEM53, RSPH4A, SOX1, CNTN4, CNNM3, ANKRD55, MDN1, WDR89, RAPGEFL1, DUSP26, CLDN5, USP35, CCDC74A, ZNF621, RNASEH1, SLC39A8,
CLSPN, MYBL1, CHAF1A, CALHM6, NCBP1, GXYLT1, TMEM63A, EEF1AKMT1, ZDHHC8, OXTR, PIM1, ARHGEF10L, HACL2, CCDC110, GTF2A2, PSME3IP1, DAPK2, LYRM4, LITAF, LIMK1, MICU2, TMEM192, MKKS, NEURL2, INSM2,
CDC16, NBPF1, LMO7DN, SYNE4, MTHFD2L, POU4F3, ERLIN2, APEH, TERB1, PUM2, CRP, ACAP2, CSF2RA, GPR88, SGSM1, POLR3A, GSK3B, ATAD2B, GADD45GIP1, UTP18, IL12RB1, RASSF2, OTC, ACAP1, XPNPEP2,
ETV5, CFAP96, TRAF3IP3, IRAK1BP1, CDH18, CCR3, FBXO48, CNOT9, R3HDML, C1orf122, HOGA1, PLCL1, COL4A3, BSPRY, COQ2, PRPF38A, MNX1, ASIC4, TRIM29, RBFOX2, GARIN1B, EMC7, BMAL1, VPS41, CHRNA6,
KIF20A, XKR9, ZBTB20, KRAS, DDX52, SLC35A1, CTU2, AP1G2, BOC, SLC29A1, ZNF223, RNF6, OTUB2, TMX3, B4GALT4, RBM26, TANC2, ZSCAN5B, DNAI1, CSTL1, FXYD2, CYB5A, THOC7, SMPD1, NRM,
TXN, MRGPRD, MBOAT7, DIAPH1, MANEAL, TOR1B, ACTR3, DLG2, DYRK2, PRSS55, DUS3L, SLC38A5, PCDHGA4, SUB1, RETSAT, TXNIP, ANAPC11, ADM5, VOPP1, EPS8L1, ZC3H7B, CLDN10, NMRAL1, OLIG3, GDF3,
MUC12, MED7, ANKLE1, C1QL2, PFKFB3, TMEM231, MMP10, ZNF443, UFC1, SPACA3, TGIF1, ARHGEF16, CCDC28A-AS1, SHD, NCSTN, RCN2, ALDH3A1, DNAJC25, TRHR, HNRNPH1, DIPK2B, ZNF525, SAFB, ZBTB44, SH3GLB1,
SIRT6, OCIAD1, IPPK, ZPBP, KDM2B, SELENOV, UTS2R, SPTLC1, KIAA0513, NDUFA10, IFT70A, RIC3, MYO5C, HMBOX1, RFK, DENND4B, ITPA, NRARP, ANKRD35, MED12, AFTPH, PHLDA2, MAPDA, CERS2, KCTD9,
TJAP1, DNAH2, DTHD1, BAHD1, RNASE4, OPA3, PARG, TMEM214, SRRM2, MIEN1, ELN, FUOM, ZNF197, COQ10B, ADSL, CDC5L, GDPD5, SELENOW, SAP30, TANK, TMEM74, TAPBPL, ARMH3, ALOX12, MARK1,
ARMC1, CFAP36, LYN, CHRNA7, ZNF598, AIDA, PTGS1, PRSS57, KMT5B, ARHGAP32, SMARCC2, ACP4, CAMK1, C1GALT1, ESF1, FOXL2NB, TONSL, CDKN2B, TXNDC11, ZNF618, BBX, TMPRSS2, MAPRE1, ZNF264, HOXB5,
TMEM39A, ALAS1, TFG, RTRAF, DYSF, STEAP1, RHPN1, C14orf39, TLE7, BDNF, PATZ1, IFNGR1, EEF2K, SPPL2B, IL7, TMEM247, ERICH6, MFAP3L, GCC1, PIM3, TMEM145, SLC27A6, MTG1, DCTN4, NAALADL1,
ROBO2, CCDC34, VPS13C, BCL9L, CTTNBP2, CECR2, NOP2, HPCA, ETV4, ORMDL3, CD8A, EPHA6, CPQ, ECE2, OTUB1, LOX, BRD10, SLC52A2, NLRP7, IRAK3, OGN, SAP18, CAPN13, ANKK1, ZNF816,
HERC2, LBP, EGF, SPSB3, PGP, OR5A2, UNC45B, DLEU1, ASF1B, FAM111A, DDX10, CCDC28B, GK5, RANGRF, THAP5, ANXA1, BUD23, CCZ1B, COQ5, ADGRF2P, ID3, SLC12A8, WNT11, CLSTN1, AK1,
FZD9, WDR5, DNM2, CCDC42, HECW2, ZNF664, KCNK9, SF3B4, FBXL8, THNSL1, NUDT21, TRBV6-6, TMBIM4, STRA6, CARD16, VWA3A, RAD51C, FAM229A, SLC15A4, MIGA1, BHLHE40, THAP10, RCC1, LY86, RIBC2,
SEC62, GSTA5, UHMK1, UBE2QL1, HPS1, ARPIN, C8orf34, CASR, ENTPD6, LINC03043, AOPEP, ABCA12, FMNL1, MS4A7, ZHX1-C8orf76, BRICD5, VPS18, TIGD2, PLOD1, KRTAP4-11, ITGA11, DNAJB14, DYNC2H1, LHX2, TIFAB,
NPHP3, FXR1, CTSG, SLC68A1, KRT35, RGS9BP, ITGB8, CCNB1IP1, ATP1A1, GAS2L1, KPNA2, IFNA5, APOL3, TSACC, SLC25A29, LRCH3, MRPL1, LMO1, SLX9, NUMBL, NANS, OR2B6, AKT2, LSM8, ADGRG4,
SLC23A2, SART1, ZNF354C, DCDC2B, ISL1, FGF17, DDIT4L, POLR2B, S1PR4, BSPH1, KDF1, CIBAR1, CDCA5, ENTHD1, NCBP2AS2, TNS4, TMPRSS3, KPRP, TUBB4B, CPNE5, RNF130, SUSD5, EDDM3A, SLC25A44, RIT1,
SHB, BHLHE23, CREG2, CLGN, RBM15, GPC1, RAB11A, CHD9, SCN5A, ACTR3C, NOXA1, MCTS1, STEAP3, TRGV10, NPPC, CSDE1, MYL12A, CERKL, CCNF, GHR, NDUFAF5, ABCB8, TIMM23B, CDON, ALDOC,
EEF1A1, VIPR1, FAM117A, LRRC31, DCAF4L2, WDFY3, ZNG1C, PCMTD1, SLC39A11, TCHHL1, SLC25A16, ZNF397, ZCCHC4, TOMM40, FAM163A, FGFBP2, SMARCE1, HPRT1, LRR1, HOXB7, SPMIP4, TIMM17A, RRP15, CTXN2, CDKN2D,
PINK1, TRAPPC12, STEAP4, PGLYRP3, SERPINB10, DCLRE1A, ZNF786, CPM, TRIM23, PCNP, TMEM44, MELK, MTR, PGM2L1, TRAJ7, SAR1B, ABCB9, SLC6A15, NYNRIN, PXK, ATG10, DPEP1, GTF2H5, HEPN1, FXYD6,
CLVS1, NMI, H2BC17, SLC26A4, COL17A1, BBOF1, USP39, SPOPL, WFDC13, GOLGA3, TRPM7, CCKAR, TAB1, ACTR2, PCYT1B, ZNF438, KDM7A, ATR, NLGN4Y, MANSC1, RDH10, ODAD3, FRS2, C21orf91, CCND2,
NAT14, SEC14L1, KANK1, NRBP1, LRMDA, MYLK, PRICKLE3, SUPT3H, TRAJ49, ZNF98, SFTPB, SKA1, POLK, WDR33, C1orf159, CAPZA1, TPPP2, NDUFS8, LTA, PARP4, ALDH8A1, ABHD16B, SERINC3, GNPDA1, CHTF18,
SP140, OTX2, ERV3-1, OR4E2, IGF2BP3, SAMD13, CERS1, IGLV10-54, LRRC8B, COL24A1, MAL2, DNAH11, E2F4, SULT6B1, EHF, FIP1L1, GPX8, PAG1, RNF111, ARL17A, SERTM2, CABLES2, SMU1, DNAL1, KIAA2013,
RDM1, NPBWR2, MCM5, RSRP1, NETO1, ART4, PLIN5, CYTIP, COX6B2, TERT, LOXL4, SGO1, ANKRD23, KIFC2, TAF2, DNAI2, MIS18A, LETM2, NDUFB7, EREG, ACTN2, GOLGA7, YPEL3, RELCH, CYP27B1,
KDM5A, SUGP1, DPF3, EIF4B, PIEZO2, DNAH8, TSPAN9, SCAND3, EIF5A2, SUPT20H, RINT1, SAMD8, ITGB3, CDT1, MBLAC2, SF3A3, PHAX, STRC, PSRC1, REPS2, HAPLN3, LIPT2, CLDN23, PRG2, CD55,
ARL6IP1, CACNG8, EXOC1, THY1, LHFPL2, PAX6, ICAM5, TLCD2, ZNF565, FKSG63, ALKBH2, HTR2C, CYRIB, ZPLD1, AMBRA1, ATP8B4, MLLT6, RPS16, EGR2, SLC66A2, TRIAP1, MFAP1, BICD2, NDUFB5, MRAS,
MT-CYB, COMMD4, NCR1, MAMDC4, PLEKHA3, ARSG, RELL2, ZNF333, RUNX1, HEPHL1, CYP1B1, H2AX, SOCS7, PELI1, DND1, ZNF284, CALN1, MSC, CEP15, SFTPD, RSPH1, NAPA, ALDH3B1, TRPV3, METTL2B,
MTO1, H6PD, MC1R, ARX, VPREB3, EIF5B, HACD4, NECTIN2, ODF2, LRRC61, RPS6KB2, CFAP299, TREML1, PLEKHH3, DOC2A, RNF135, CHMP4C, MUC22, PPP1R16B, HECTD2, ATAD3B, SUOX, C9orf153, RALGDS, STPG1,
CHCHD5, PTGR1, TAF15, CYB561D1, SSR1, NBEAL1, ASTN2, FGF7, POLR1F, DAO, ARID5B, RASGEF1C, FMNL3, YPEL2, DKKL1, DCBLD2, SNRNP35, ZBTB39, AFF2, UBA2, TTC19, MOB3C, HNRNPD, JAM2, HES2,
TMIE, RB1CC1, TBC1D32, KHDRBS3, DTWD2, ORC1, PCDHB14, COX7B2, SPINK9, GOLM1, PPP6C, KLRG1, FNDC10, ADGB, ERN1, CTNND1, NEO1, RHBDD3, ACSL5, LFNG, STAT3, ZWILCH, KIFAP3, SLC26A2, SPINT1,
MBP, EDC4, ARFGEF3, RAB40C, OC90, FKBP2, SLC33A1, DTX3, JMJD1C, ABI1, TRDC, TMEM254, ZCCHC18, B4GALT1, SLF1, DEPP1, RPP30, ASB9, HAMP, WNT10A, POLD1, DERA, ZC3H11B, MCM3AP, ZNF486,
PKNOX1, ZNF703, SIRT1, THUMPD3, SH3BP2, HAUS3, NECAP1, SH2D3C, SUGT1, USP10, CYP2W1, PRR29, OCIAD2, LSM14A, SOSTDC1, COL22A1, GPR84, SZT2, DOCK8, SNRPB, PDE10A, BRMS1, TUBB2A, KRT23, CACUL1,
GLB1, ZNF507, NHLRC3, LINC02898, OAZ1, CEP120, COL1A2, TMEM191B, TRPV4, GBX1, CISD2, PCYT2, SERPINA9, RGS19, MS4A3, FAAP20, SLC44A2, NRBF2, PDGFRB, BAHCC1, PNKP, CTNNAL1, DOK7, ZNF623, CFAP221,
PEF1, AHNAK, TMEM252, FAM161A, STT3A, ATP13A5, GALK2, PTPN2, FUS, IQGAP2, POLQ, DIPK2A, ABHD14A, CD80, PPM1K, GNS, LIMD1, RPL4, AREG, HAO2, ASDURF, FAM185A, SLC4A10, SPTA1, QDPR,
GTSE1, CELF2, IFT80, SURF2, PLAG1, MRPL45, SPOUT1, ZDHHC17, GALT, MBTPS1, NFE2L1, PSMC2, CSGALNACT1, TRMT5, ALOX5, RUFY3, PHF8, SH3GL2, ANXA2, RAPGEF4, ANKMY1, SLC17A2, NEK11, ZNF90, ST6GAL2,
GAS2L3, CHCHD10, NSMCE2, FRG1, NUMB, PDP1, PUF60, TLR6, SAA1, ABCG2, NIPSNAP2, EEFSEC, RNF31, BCL2L1, ATP6V1B2, ZBTB22, ENPP4, BCLAF3, TGFBR3, RASSF4, DCTN2, CADM1, PSMD1, ARHGAP8, NDUFA3,
HHAT, TNPO3, RPL10A, TAS1R1, CEP63, ERMN, RAP2C, ZNF32, NCAM1, CANT1, ITGB7, C2orf15, CCNB2, RGL3, RNF139, MXD3, TYRP1, MTM1, PDXDC1, SF3A2, MPZ, TRAM1, SNURF, CCL1, CASP3,
FAM81B, CDC73, TENT5A, CYP2D7, ANKHD1, INSL4, GABRA1, KCNK17, CCDC171, HSD3B7, CFAP410, DHX8, TJP2, TMT1A, ATAD2, MYCBPAP, NIPAL1, SDF4, TIMM29, IGLV2-23, PMM2, MZT2B, TIMM9, FGF8, NEK7,
NXF5, PUSL1, ACSM3, EXD2, ZFAND1, DARS1, CTNNB1, DPYS, FAM107A, IBTK, CRYGS, PPP2CB, IFI27L1, HECTD4, CMKLR1, XXYLT1, ZNF200, MKLN1, LTF, WDR18, LY6G6F, TDH, TCIRG1, EEF1E1-BLOC1S5, CXCL1,
TRIB1, SH3BGRL3, STOML1, KIF2C, PLIN2, DISC1, KCTD7, ENTREP1, MRPS31, FUCA1, FBLN7, HSF2, PRKG1, PIAS4, CAAP1, CHPT1, TTLL11, WASF3, RCOR1, MNT, FTO, CNOT6, ANP32E, RSPH6A, HRH2,
SRPRB, ASCL5, RPL14, PRR15, ENAH, POLR3G, ZNF385B, MAP1S, HEPACAM2, SHCBP1L, HILPDA, RASEF, SDC4, KCNS2, CIART, SLC6A19, RFXAP, DNAJC7, SNX16, CALCOCO1, ANKUB1, DIO2, RPL36A, PATJ, POLR2E,
DIPK1B, PCNX2, ARL13B, WDR45, ITGA3, CASP6, CYSTM1, MAN1A2, KIF18A, PRR5L, HENMT1, PGM5, PAM16, TWIST1, GDF5, RIPK2, SERGEF, PREB, SLC27A3, PPP1R14A, RTN4IP1, FAM193A, SNAP91, DCAF4L1, KCNN3,
MGAM, ZNF512B, RACK1, CREB3L4, PDE6B, KCNB1, EPHA2, PDLIM5, EXOG, PTDSS1, MISP3, PIEZO1, LPIN2, NET1, MOK, GPRASP1, QPCTL, SLC9A1, TSPAN5, NRG3, GNPDA2, PSMG4, KARS1, MACIR, KIAA0408,
SNF8, MAGEB2, CENPL, HYCC1, RBM4, NME4, CHCHD1, ARHGAP30, EXOC2, KCNMB3, TRIM71, BIN2, C1QB, RAMP2, SPECC1L, IL19, CENPH, NLGN3, NRDE2, SFR1, MTCH2, CGNL1, DENND1B, KCNK5, MARF1,
NXT2, MED22, PKN3, RBPJ, JCHAIN, NHSL2, MAPKBP1, ACE, NICOL1, ELAC1, DOCK7, EVX1, KCNQ2, SRBD1, FHIP1B, LGR4, TUBB, TBCD, DAPP1, TUFT1, ARVCF, UBASH3A, COX14, RPS19, SAR1A,
RBAK, CRYBG2, ZNF286A, BRPF3, GPR63, CACFD1, NCBP3, LCNL1, SCP2D1, ITGA10, FLOT2, TRIM26, ECM1, KLHL9, CDH24, EFNA5, FNIP2, SACK1E, HHEX, CYP19A1, DHX40, NPW, GRPR, OR52K1, IFNA8,
EMD, SEC63, PNMA8C, PPP1R3D, TRAF3IP2, EVL, PREPL, PDE11A, NANOG, PTGES3L, PLPP1, STK26, MRPL18, XRCC2, TELO2, TTLL10, LSM5, NME9, G3BP2, KLHL41, RAB34, AFF1, RAB11FIP5, CXCL10, RAD23A,
GPBP1, RANBP17, SEMG1, SLC25A38, RIF1, IL17RE, CDC27, RNF24, BAG5, JMJD4, GALNT9, NFYC, CNOT4, VSNL1, FBXO33, JMJD7, HMGCS1, GCSAML, ZNF790, ZNF358, CARTPT, TARS2, COX4I1, FERRY3, MTPN,
TSLIG3B, EFNA1, TMEM184C, ZNF398, TIAM1, IGHV4-39, TRPM2, TRAJ18, MAGI2, PRR12, ABTB1, RNASE7, RAB20, GHRL, HAUS2, CFAP70, GRIA1, CCDC83, ACOX2, TXNL4A, KCNMB1, PFN4, GOPC, NYAP1, NIF3L1,
VSTM2L, BHMT, STK33, CARM1, PGLYRP2, PSKH2, C1orf174, NAPSA, BIN3, GUF1, ARCN1, MBD3L1, MRPS25, FRRS1L, ERICH6B, RNF19A, CIAO1, LSR, ENTPD7, HLA-DMB, U2AF1L4, SNX25, CDK5R1, UBE2J1, MINK1,
ARHGAP40, RHOJ, ECM2, PRKN, GATAD2A, WTAP, SNAPC1, RASSF1, FBXO31, CYTH3, PHF10, CPED1, ANKS1A, TSLIG1, NT5DC2, BARHL2, CHRNA4, NCR3LG1, LGALS12, LIMCH1, SCRN2, RPS27A, PACSIN1, KDM5B, ACVR2A,
KAT6B, GALE, ITFG1, IGF1R, SCG3, RAB24, KCNH4, EMILIN3, FEM1A, L1TD1, NR2C2AP, EPHB2, CDC42, DNAJC5B, AADAT, PARVG, ANLN, HS3ST5, ACAA1, PGAM2, CREBBP, NHP2, TRMU, DMRTA2, PDX1,
HDAC2, PLCXD2, MNAT1, ZNF423, DUSP29, USP33, SF3B5, ACYP2, IGHV1-69-2, CXCR1, RNF20, ATP1B1, DNAH7, CMTM7, NAT1, AMOTL1, MPP1, C10orf67, BCL2L12, CACNG2, NIPAL3, POP5, DKFZp434P228, SLITRK3, DDX1,
EBPL, NKX6-1, EEPD1, KCNQ3, LMNB2, MSRB2, MTSS1, YES1, MIPOL1, FAM3C, PRPH, GPC5, YTHDF2, MS4A15, DEPDC4, PHYKPL, NOXO1, CENPS-CORT, POLR1E, CIT, FAR2, TTC27, NUDT6, DCAF12L1, DHDDS,
PCDH18, MTTP, AHNAK2, COA8, ALPK3, ADAT3, KNDC1, NRF1, COQ6, FKSG59, USP13, LRWD1, MILR1, H2AC11, TSHZ1, TFAP2E, CPA1, SETDB1, VAMP3, FGF16, RGCC, UGT1A9, ZC2HC1C, SUN5, MTA2,
SYCE2, CDC42BPG, MTX3, SLAMF8, CHAD, OTULIN, HSPB9, AQP4, ADAMTS14, POFUT1, TTF1, SYT14, ANKFN1, HRC, SCLY, TMEM132B, TRAJ4, MARVELD2, TRIM13, EAPP, TOMM40L, ADM2, GRAMD2B, CFB, PCDH1,
WDR62, CRYBB1, ABCC4, SLC25A11, C11orf52, PTPRC, PRTN3, ZNF843, HPX, RNASE11, SLC35B4, NXNL2, ADAM32, MUCL3, RMND5B, EXD3, AP1G1, HSD11B1, SRSF12, STAG3, ZNF45, TMEM59, MTCH1, TBCA, P4HA2,
HS3ST3A1, ZNF891, DAGLB, PTRHD1, CD248, CDRT4, CCDC152, STXBP5, ARHGAP10, OR51I2, HSPB7, CDKN1B, ZG16B, HNMT, DAP3, JAM3, PTPRZ1, SREBF2, ATG2A, EAF2, ETDC, FNTB, XAGE3, DGCR2, PCGF2,
PNISR, ZBTB8B, ATP8B2, ZKSCAN2, SHISA5, ALX3, CATSPERQ, P2RX7, ATP1B2, MRPS27, JAK1, MYH14, UPF3A, AMMECR1, CNOT2, WBP1, APOB, ANO10, DPCD, LRIG2, C2orf81, ATP6V1A, CALML5, KAZALD1, EIF3E,
TRAJ33, XRCC4, RIN3, DNAH12, GLYATL3, ITPRIPL1, ZNF24, RBM20, GPR157, GPN3, ZNF778, FBXW7, LUC7L2, HERPUD2, IL13RA2, DEFA3, GOLPH3, PYDC2, TENT5D, FURIN, CENPI, TXNDC5, KRT32, STX6, ADGRB2,
AOX1, OR52E5, OMP, HMOX1, PHACTR2, ALDH1A2, ADRA1D, SLC44A3, VAV3, TRBV7-2, NGF, TSPAN31, CD34, RHNO1, DNM1, MRPL27, INTS10, KLF1, RNF157, SUV39H1, ZNF347, TNFRSF8, DTL, LLGL2, ADAM18,
LAMC2, PPP4R3A, KTI12, SYNJ2, ARSD, AGFG2, ZBTB6, TSN, IHH, RNF167, HMCN2, TFCP2L1, NLRP10, WDR45B, ERCC2, STAU1, CCN1, TEFM, TCTN1, TRAV8-3, ENDOG, ST20, TTBK2, INCENP, RNPEP,
KDM5C, SCYGR3, POLD4, NCOA3, PATL1, AKR1C1, OXCT1, CIMAP1D, PRR25, PIGBOS1, UTP15, TERF2IP, ZNF276, LGALSL, COMMD8, BCDIN3D, ELAVL4, KDELR1, ELOVL2, AMOTL2, F11R, LANCL2, MORN1, SUV39H2, GALNT10,
KLK8, CHML, TAF1D, TIPARP, SAAL1, SPRR2F, CPNE2, CYTL1, KIAA1549, ENC1, DUSP5, MCHR1, NAA35, HDAC5, TMBIM1, LHFPL5, FYB2, SLC2A12, SEC61A2, OR5D13, LYPLA2, CHRNB2, RSPH9, TCP11L2, C11orf68,
ZNF630, SCD, DBN1, ORC3, CCDC186, TICAM1, RRP1, ZFPL1, EXOC5, ZNF66, ST8SIA5, VAT1L, LTBP2, RINL, MLEC, MOV10L1, FDX2, TSNAXIP1, SPAG1, GSTM5, SULT2B1, COL5A3, ERCC6L2, PJVK, CYP1A1,
FBXL18, LACTB2, XYLB, ARHGAP19, KCNQ5, NUFIP2, ALPL, ZNF518A, CLEC11A, CLIC2, MYLK3, TIMM21, NFKB2, TRBV7-4, ZNF273, IFITM1, TCP10L, IL18, TRGV9, ZDHHC18, HIGD2A, CLEC4D, ODR4, WDR26, CIC,
KAT8, B3GNT4, LRRC53, FAM167B, MFAP5, PPP1R15B, PPIL2, NEFL, STPG4, MAPK1IP1L, REPS1, ARMCX5, SMYD4, RHAG, MRTFA, REG4, TUBD1, BCL2L14, CHN1, SLC30A8, VAPA, GUCY1A1, KCTD17, ENTPD2, SLC19A1,
PHKA1, PRR14L, PANK2, SMIM20, ZNF471, C8orf76, NLRP2, ISOC2, PLEKHH1, RFLNA, EP300, RASAL3, ZNF844, DHX30, NKRF, FEN1, LRRC70, DNAH17, HABP4, SH3KBP1, SPNS3, WDR90, SLC4A5, SLC2A3, HAVCR2,
GBGT1, ARHGAP12, HTR4, ADAMTSL5, COL8A1, SFRP5, DBF4, SEC14L3, PGBD2, LHPP, MAGED1, LY75, C1orf56, ZSWIM7, DDX20, TNRC18, RAF1, FCRL5, DUS2, DHPS, STAC2, PPP1R2, USP3, CHRDL1, ERG,
LOC730098, ZNF410, FAM219B, MOSMO, KRTAP19-6, GLYR1, UQCRB, IGFL2, PELI3, FLYWCH1, ATP5MG, SPRED3, NIPSNAP3B, DEFA4, SMIM14, MRPL3, EIF3L, FBXO24, NEURL4, SMCHD1, IL22RA2, FAM177A1, POLE2, MINDY4, GALNT3,
ZCWPW2, BRSK1, MAN1A1, PRICKLE1, TMEM134, JAK3, PRDM16, SERTAD3, YTHDC2, GLE1, PITRM1, EIF2AK4, TLL2, SDCCAG8, SLC15A2, CDNF, CD200R1, RALBP1, GOT1, TARS3, ING5, SMR3B, SIN3B, KDELR2, DNAJB5,
SLC30A10, SPRED2, SRCIN1, KRT78, PCLAF, VPS26A, HMG20B, LRPPRC, PRPF40A, VPS36, ABCB11, TMED1, ANAPC15, NSMCE3, SIRT4, DRC12, GRIP1, CENPX, MAP3K3, DGKZ, SV2A, MRRF, CRELD1, UFSP2, TMEM42,
FAM131C, HOXA5, MARS2, KLF13, NRL, TMEM253, CDCA7L, ZSCAN16, ERP44, AGPAT2, TAF13, UNC5C, SIGLEC7, MVB12A, ZBTB43, REXO4, GRID2, TRAV25, PISD, TEX51, JOSD1, SYNE2, TIE1, UQCRH, PYROXD1,
MIEF2, PSMD9, CHIT1, C3orf62, HAPSTR1, SLC13A2, AGPAT1, FAM216B, ASAP3, TMEM144, USF2, TRUB2, TEKT2, SEMA4G, ATL1, IGFL3, ABCA9, ZNF678, ITGAX, FIMP1, PSMG1, NBR1, SCRT1, CHMP1A, EGFLAM,
FLG, ADAM33, VPS53, FLRT2, AP2A2, RNASE6, THAP12, MACROH2A1, CIMIP2B, APBA3, CORO6, MRPL30, GPR27, TMEM184A, CASQ1, CNPY4, SANBR, AGBL5, SRA1, TOR3A, RFC5, ZNF624, HNRNPA1L2, EGR4, HES6,
SS18L2, RPS6KA5, CCNH, MGMT, HOMER3, HRH1, DGCR8, S100A5, SH3TC2, LAMP1, H1-3, H2BC11, NBEA, MME, APH1A, ZSCAN20, PRR4, SMIM8, NR1D1, ZNF613, DIP2B, ST8SIA1, S100A2, NR2C2, NACAD,
NAP1L4, ZBTB35, EPYC, TMEM255B, SELPLG, RCBTB1, ANKZF1, ZNF2, RBCK1, PDPN, TEPSIN, LOC102724159, IFNA14, CCDC120, ERFL, TMEM86A, CELSR3, SLC24A3, PEX10, CEP83, RAB42, DNAAF3, CIMIP5, ATF3, CHST15,
CDHR5, GDF9, IGDCC3, SOX12, MAP4K1, IFT22, METTL5, YWHAE, PRIM1, SERPING1, PYGO1, LSM12, TMED4, SMYD3, CHCHD2, SP4, HR, ELK3, ZNF684, OR51M1, PRKD3, ZNF250, PLSCR3, CHDH, PROK1,
FAM120AOS, CLIC3, TRMT9B, KCNJ5-AS1, PSMD5, FCRL3, DDHD1, ST3GAL2, CYP3A4, POLRMT, PPP2R3B, PTPN7, ERG28, CD226, POM121L2, GSTM4, SCMH1, ZNF675, NUDT15, CTTN, NT5DC3, IDO1, LTBR, SSRP1, RAD51,
RPAP3, PYURF, HOXB2, CGGBP1, G0S2, GPR62, METTL6, CALHM3, URGCP-MRPS24, CHRM3, VGLL4, CAMKMT, SEL1L3, MX2, GPC4, IREB2, LY6G5C, EFR3B, RGP1, CD2, SLC25A53, SELENBP1, IFI44L, COL6A3, C8orf82,
LIPC, INO80B, PTBP3, ELF5, METTL13, FN3K, COG6, USP16, PYCARD, ABCA1, ZNF432, LRRN1, PCGF6, DMXL1, SLC5A2, LRP3, SIGIRR, SMURF1, FLNB, RNF214, SIAH1, TBC1D16, KLHL17, TMEM45B, ZNF446,
CITED2, APOBEC3D, SCN3A, TBC1D4, CHTF8, TMC4, GMIP, DPH2, PLCD1, YIPF7, GAPT, GK, SNRPD3, SLC2A11, PKD2L2, IGFBPL1, CLNK, MCF2L, JSRP1, SEC24C, PDGFD, PTPN5, SLC5A9, IGLJ1, KALRN,
CNTN3, SERP1, NBPF12, ISOC1, HJV, TMLHE, CLDN4, PCID2, CNOT7, KMT2A, RBM12B, IRF6, DCANP1, NEBL, ZNF41, ZNF738, SFTPC, UMPS, CAB39L, TFAP2B, SCAP, EXOC6B, OGG1, MMP12, LIPE,
MAGI1, SRGN, SLC19A3, GPR171, AP5B1, PTPRM, SWT1, WDR77, ANKRD50, CHI3L2, CHAMP1, RBM7, ABCB4, COL28A1, TOR4A, RNF170, SMIM2, PLA2G2C, CAND2, RIMBP2, ST8SIA6, ARF6, MT-ND4, F13A1, CAPN10,
ECSIT, CGB2, PPP1R3F, SUSD1, NPPB, HS3ST4, FKSG49, ZNF680, FBRS, RASA3, GSTM1, TBC1D26, ZFTRAF1, SERTAD2, ZSCAN21, ZNF23, RTN4R, CHD1, GIMAP1-GIMAP5, RNF146, OTOGL, NT5E, RBM3, MYH15, B3GALT6,
PPP2R3C, CHD4, SMIM13, DDO, EME1, HSPB8, RSF1, KIAA0586, ANKRD33B, MFSD2B, FAM53C, H2BC9, NR4A2, KIAA0319, SNRNP25, ODAD4, MICB, RRP8, DCLRE1B, ADPRS, GFRA4, ITGB5, CALM1, PGK1, XK,
CCDC112, TAC1, SYT8, MPHOSPH9, NFATC4, SERPINA1, PADI4, ZNF267, SERPINF1, COP1, SMIM29, UNC45A, PSMB7, BCAR1, B3GAT3, HDIP1, ATP6V1E2, ADAT2, PASD1, OXSM, ARID4B, MAPK3, MCU, ADAM12, APBA1,
TACC3, RRM2, SLAMF9, MROH7, ATP23, SOWAHA, TMEM208, F9, BORCS6, GAL3ST1, BANK1, AKAP17A, FOXO6, PPFIA3, TRIP12, CHAC2, NCAPH, STKLD1, UTP3, KCNJ12, OR6V1, SREBF1, GUCA2A, RPF1, TRAV38-1,
NIT1, COL11A2, THAP6, SLAMF1, FAM110B, TMEM151B, ERICH5, C3orf49, STK38L, DYNLL2, PLAAT3, CHMP2A, EDA2R, EPS15L1, XPC, GRWD1, THOC2, PABIR2, SLC1A7, PRUNE2, NDNF, COQ8A, MTFR1L, DNASE2, ZNF688,
MEOX1, DRC5, ARMH4, ZNF706, SNX17, CHURC1-FNTB, PTGIS, FUBP3, ABCD4, PGGT1B, KAT2B, XPO7, RAB36, TAS2R42, TRAPPC2L, TRBV13, SLC35D3, RIBC1, NAA10, SULT1B1, TGM5, USP22, MPO, PJA1, FER1L6,
INSYN2A, GPR33, HABP2, PHF5A, PDLIM3, NEDD4L, PIGT, DNAJC12, SEC61B, APOOL, CDHR1, EPDR1, KIAA0930, PTPRN, CCDC175, TSNAX-DISC1, HES1, SLC4A4, TRAV30, CCL7, DLGAP1, SLC25A6, FTCD, TOMM7, IRF8,
NOTUM, KIF23, MYMX, GPBAR1, YWHAQ, ZBED11, FOXH1, DHX33, ALDH4A1, ZNF75D, AICDA, B4GALT6, TRAV14DV4, HNRNPM, ZRANB3, MT1F, BRME1, CFAP251, MBIP, FKBP11, SHISA6, TSSC4, SCARB2, RNMT, SLC35F2,
NARS1, OXNAD1, CLDN1, KLHDC10, SAMD3, QPRT, BRAF, SUSD3, UEVLD, STMN2, CASP8, MCC, PIK3R4, IZUMO4, WNT8A, IQCN, ADA, NABP1, TRIM38, TRAV8-7, HSF4, FNDC1, ZNF277, ENDOV, C2orf72,
RFC3, C15orf62, GPD2, TFPT, SLC17A9, COL19A1, MVD, MSRB3, MUTYH, ZNF689, TMEM135, BATF, MISO1, RTL8C, PHB2, FAM3B, CBLN2, PLCB2, HIPK3, E2F2, RMI2, ZWINT, ZNF808, BTBD18, MAK16,
LARP4B, MN1, OR1J2, C6orf52, RAB38, MPV17L2, WIPF2, DLAT, ABHD11, DUSP16, HSF5, P3H1, MAN1C1, GVQW3, ESRP1, TCOF1, ARHGEF9, FA2H, SHLD1, BCL7C, RPA1, KCNT1, ANKRD27, VSX2, ATXN7L3B,
REXO1, KCND2, TIMM10B, SPATS2L, DNAJC11, NUDT19, PFDN1, CCSER1, UBE3C, TOP1MT, ZNF644, SIDT2, GLT1D1, UBN1, WDR31, FRY, CCDC88B, PELO, GOLGA8M, SLC1A4, CMTM8, CTNS, PCDHGA11, MCM2, SNCB,
CCL18, ZNF239, TOMM20, ACRBP, NUP62, C1QTNF1, ANAPC2, NBPF3, ACBD4, TLN1, ROPN1L, MED31, ACADSB, CCNA2, NIPAL2, ECI2, DYNLT1, SPDYA, ZNF468, MCRIP2, GRK2, AIFM3, ATP2C1, ZNF878, NSMCE4A,
ZNF761, LCAT, SYCE1L, ANKRD65, AKR1C3, MED21, HOXA1, PPWD1, ACADVL, FTSJ3, JKAMP, SPART, GSDMD, BTD, NT5C1A, RIMS1, OPN5, DCAF7, BAG3, ZNF540, TRBV7-7, INHBA, PPP1R14B, HM13, SLC67A2,
UROC1, CDK10, RSBN1, IL40, HHATL, STYXL2, GRIP2, GLTPD2, GLIS2, GPRIN1, DBI, TNIP3, AURKC, COL15A1, TCEAL9, RDH16, CCDC97, PHF7, ALDH3B2, GML, NMRK1, SNX8, TMEM268, COL23A1, NAB2,
ACSL6, CCL3, ACP6, CCDC169, TRIM9, WNT5B, PHLDB1, CAMTA1, NUDT4B, SOX13, DMRT3, ZC3H3, TTC1, SLX4, SGPL1, CAPZB, NFS1, ATP9A, PRCD, APPBP2, PTCD1, UBE4A, TMPRSS7, MTMR14, ZNF385C,
PPM1F, TAF5L, GDF2, MGAT2, PTBP2, EMSY, LOC645967, WNT7B, MPST, SH3RF2, ZNF417, TRAJ40, RNF216, CLTCL1, MMP26, SLC25A45, GNA14, STARD7, MED25, KRT28, POMGNT2, LIMA1, CRIP3, CLPTM1L, DZANK1,
AMZ2, TFRC, AKT1S1, SMC6, SF3B6, MRPS18A, HOXC8, HMGCR, CUL1, ASB8, PNRC2, TAS2R30, NALF1, STARD5, ELL3, HSH2D, COL25A1, LTB, S100A16, GALR1, IL36R, ADAMTS1, XRCC5, CTSW, ARFGAP2,
TECR, HMGB3, CD40, NXPH1, MT1G, TRIM59, LRRC3C, KLHL23, TMEM220, SELENON, OPCML, GPR42, LRRC75B, CRAT, VPS16, GEN1, PPDPFL, MRPL42, EIF2A, RAB3IL1, KCNE1, IKBIP, ASB13, KIAA0232, AKIRIN1,
GALNT11, ARHGAP29, ATXN1, SPDEF, NIPBL, MSMP, TXLNB, DGAT2, PSMA6, KIDINS220, IK, PRDX4, ZNF280D, PRELID2, JUN, MTHFD1L, C4orf36, ZNF562, PCDHGB2, PDPR, WDR20, BMPR1B, SYPL1, CACNG7, BCL2L11,
HSPA12B, OVGP1, GRB14, ZNF57, PFN3, CDH26, MOGS, CHD3, TCEA3, ARK2N, LYSMD2, NTRK1, FBN2, KIT, TRIM14, SENP2, SCAND1, PDE4DIP, PPP2R5B, ARHGDIA, DPP4, ERLEC1, IL9R, GLDC, ZNF564,
PRMT9, ALDH1L1, SPOP, OAS3, NLRX1, TESPA1, MTMR4, MYBPHL, IGLV3-19, CCDC77, MAEL, PRKCA, NKX2-4, CYB5R2, DLEU7, ELL, AVPI1, NAT9, MST1, RAB7A, PRKAB1, IFFO1, RXRA, AXIN2, ZNF563,
CCDC85A, GSE1, CUL3, KCTD5, SYT9, LAMTOR5, FERMT2, RNF8, WDR75, DDX50, IDH2, EGLN2, CTRB1, USP45, SENP3-EIF4A1, ACSF2, ZNF189, GABRR1, CLK4, CRAMP1, PAOX, UGGT2, SKAP1, HSPE1, ITGAD,
REL, BPTF, BRCC3, NTNG1, DNHD1, NEMP2, HAS3, H1-4, ABCB10, TVP23A, THSD1, MRI1, UBP1, FBXL14, ZDHHC15, LYSMD3, DHX58, GPATCH2, ALG5, ALG12, LIF, MMP9, KAT5, HMGN4, UNG,
PCED1A, ST6GALNAC6, DDX49, ST3GAL1, RHO, CMKLR2, PRIMPOL, CEBPE, TERF2, B3GNT3, PSMA7, GRIK4, ABCB6, FAM114A1, TMEM123, ZBED2, ACTRT3, VRK1, PEDS1, KLHL18, SLC25A21, FADS3, RAPGEF2, NLGN4X, RAD51AP1,
RCN3, GABRB2, ZCCHC7, SRGAP3, RRAS, SLC4A2, RFT1, KRT75, SPTLC2, P2RY1, CCNY, NR2F2, SLMAP, PCDHB13, MIR9-1HG, OR5H1, PDE2A, SPDL1, ARHGEF7, TMC5, SIX5, SOX7, CMBL, REPIN1, CCDC187,
MUC1, LBHD2, GUCA1B, SPRR3, BTBD1, PCCB, IGHV1-24, VIM, RNF38, LZTS2, RGS18, HEATR5A, LDHAL6B, LPIN3, ACOX1, WRAP73, OLFM4, EEA1, MFN1, INTS6L, R3HCC1, LINGO1, LIN28B, RIPK4, OR10W1,
EIF4G2, PLEKHG6, MMP17, ANP32B, PCSK6, MGAM2, FBXW2, CCDC141, BTF3L4, ATP7B, ZDHHC19, CDAN1, OSMR, TOP1, FSD1L, YARS1, RPL27A, PROM1, ITSN2, LDLR, CC2D2A, CCSAP, GPR151, ADIPOR1, NBPF19,
TM4SF20, ARHGEF11, ASIP, DNAH14, UBE2Z, EBI3, FUNDC1, TRBV5-6, TAS1R3, HCN3, NTMT1, LMTK3, GRHL2, TOB2, POU3F2, OLFML3, PSMD8, SH3BGRL, TBX2, BRMS1L, LIG4, TFCP2, ABHD13, UQCR11, CCT5,
PLSCR1, MPDU1, CD27, ATP6V0B, WDR25, MPIG6B, FEZ1, CCDC88C, CATSPERB, KIF7, PNPLA3, SP2, RGS12, CEACAM5, ARHGAP11A, ZNF646, OR6N2, RASGRP1, ALG3, SLC25A19, DDI2, RAPGEF3, AMIGO1, PLEKHO2, KHNYN,
ARL6, TTC9C, SLC2A6, SLC6A6, E2F5, FCGR3B, C10orf71, CYGB, TALDO1, IQCF5, CCDC87, PRH1, TMEM9, NRIP3, SFT2D3, PLPP3, PRICKLE4, XPNPEP1, RGL1, DDX3Y, POU5F1B, GALM, SUMO2, F2R, PARVA,
CARMIL3, RPL7L1, DPYSL5, PARL, SLC25A24, PLEKHG4B, NDUFA11, ADGRE5, ETAA1, TRPM4, MRPL39, RNF149, PHB1, LSM7, SNRNP48, USP38, MYH10, IGKJ5, RNASEH2C, PRNT, SLC17A7, LATS2, ADIRF, EIF1B, RBSN,
TNFRSF4, GALNTL6, FOXN2, KMO, HCFC1, CTDSP1, C2CD5, MRPS21, ZNF638, CCR2, H2BC13, KREMEN1, DUS1L, IGHV7-81, TLR7, MNS1, KIAA1328, LARGE1, GALNT1, BRIX1, SGK1, TNFSF11, CKLF-CMTM1, NCALD, DUSP18,
SHC4, TRIM5, KNSTRN, CCDC69, BANF1, ATF6B, PRKD1, TK2, THOC1, DHRS2, DHODH, PLK2, ARL8A, TP53INP2, ARHGEF17, FGF6, PCDH11Y, KCNK13, H2BC12, TKFC, ACMSD, PCDHGA12, COLEC12, ZBTB38, NUDT8,
ERCC6, EBAG9, PLXNA1, KCTD15, ANKRD2, GCKR, CAMSAP3, ODF1, NR1I2, BFAR, ACTN1, MIIP, ACP1, APELA, RGS22, ZNF285, CLCN7, NUDC, LRRC26, ABCB1, KRTCAP2, HADHB, NHERF2, IFI27, PCDHGB3,
ZFC3H1, RNF175, PLA2G6, PBK, TM9SF1, DNAJC10, ANKEF1, IGLV3-32, LRRC57, C18orf32, MAFB, MTOR, HGSNAT, BAK1, SUCLG1, TMEM250, ZNF69, ZNF681, GPR35, ASB6, FGFRL1, BST1, CARD19, SHOX2, CEP19,
RRAD, CD81, SLC24A1, ARPP19, NKD2, HOOK3, NICN1, NDUFAF4, ADAMTS7, MOB1A, ATG13, NOTCH2NLA, POLE3, ZNF559, EPHA7, RNF126, NEIL2, ADAMTS15, PALM3, DCAF13, C16orf46, PPP1R12B, IGKV1-5, DNASE1L2, SLC26A7,
ZNF76, FGR, ERCC5, DIO1, HIC1, MCMDC2, ATOH8, MCFD2, FBXL19, SLC43A2, GREB1L, RNF14, TRAJ50, ZNF827, SCN1A, C6orf132, KCNAB1, ALDOA, IL15RA, MIA-RAB4B, TRGJP1, NHERF1, TSPYL4, TPST1, ZMYM1,
MTHFD2, TTPA, MMP8, IGKC, PCED1B, RASGRP2, PKN2, ARHGAP6, HIBCH, VCF2, TMEM141, SLFN11, LYPD3, ARSK, SLC10A7, PI4KB, SPRR2D, CFAP263, PTCHD1, ZNF787, ARHGAP24, DCP1A, ZNF212, SLC39A13, TRAJ37,
CRX, PLEKHA1, TLR5, LAMB3, PSD4, ATP13A1, MYO18B, MEF2D, TUBA8, KSR1, C4BPB, SMG7, EPS15, GRHPR, ITM2B, WDR5B, SH3TC1, GCG, LILRB2, AFMID, PPARD, SYNPO2, IFI27L2, CBLN3, QRFPR,
CCL16, PARN, PLOD2, NOSIP, IGLL5, C17orf113, LRRC49, STYXL1, SNU13, ERBB3, SFPQ, IKZF2, TMTC4, CXorf38, EPHX3, FAM53A, ARFGEF2, MGAT1, TMEM132A, SNAPC2, RPLP0, CCER1, RNASE2, KIF15, MCM8,
LARGE2, TWNK, SEPTIN7, RGMB, C1orf50, BRI3BP, UBE2J2, MAN2B2, GTPBP4, ARHGDIG, CD209, CASP7, DDX28, ANKRD29, COL7A1, DYNLL1, TRIM15, PPP1R16A, ZBTB17, ADAMDEC1, SYDE1, PSTPIP1, CFAP69, SFRP2, STMND1,
STOX1, NPRL3, DNAJB13, PPM1B, CRTC3, PPP4R2, SIGLEC9, CILK1, DEDD2, NDOR1, NUPR2, BCL11A, C19orf81, CBR3, DNAJC21, ISG15, LRRIQ3, PRSS22, AMDHD1, ITPR3, DPP10, LRRC36, KRTAP5-4, TMEM170A, NUP88,
MIR1915HG, C19orf47, ALMS1, NMBR, ZNF71, SLC26A6, TFPI2, WASHC4, DMP1, ENKD1, CFAP90, DRC7, LRRC40, GRK5, ZNF737, HLA-F, PCDHGA5, MPV17, CCDC43, CLYBL, ATP5F1B, PDE4A, ARL2BP, PSMG2, PPA2,
OTUD7B, BATF2, FAP, FGF12, BRINP3, RNF212, ZNF566, WARS2, GP1BA, SH2B1, MCMBP, EDN2, CPNE1, FAM20C, PRNP, SNAPC3, ADRM1, AKAP19, TMEM39B, AFG2A, PDZD11, SDF2, C2CD4C, TRIM36, COPS9
